# mitotic recombination: normal (N-ribosylnicotinamide)

Organism: Saccharomyces cerevisiae S288C
Source: Saccharomyces Genome Database phenotype annotations

Genes whose perturbation gives this phenotype (1):
- NPT1 (nicotinate phosphoribosyltransferase): null, classical genetics PMID:17482543

Parent terms: is a mitotic recombination: normal
